microRNA set: cytoplasmic pattern recognition receptor signaling pathway in response to virus
Species: Homo sapiens
Database: miEAA, miRPathDB GO Biological process mature

microRNAs (2):
hsa-miR-376c-3p, hsa-miR-3675-5p
